# patched binding

Organism: Sus scrofa
Source: Gene Ontology annotations
Aspect: molecular function
Evidence codes: IBA biological aspect of ancestor; IEA electronic annotation

Binding to a patched (ptc) protein, a receptor for hedgehog proteins.

Genes annotated directly: enables, IBA; IEA (5):
BBS1, SMO, SHH, IHH, DHH

Identifier: GO:0005113
Synonyms: ptc binding
Parent terms: is a signaling receptor binding
